Organism: Homo sapiens
Source: Harmonizome dataset HPO Gene-Disease Associations
Set type: phenotype
Association: gene-phenotype associations by mapping disease genes to disease phenotypes
Measurement: association by data aggregation

Genes (113):
PIK3CA, B4GALT7, ABCA5, PLG, RFC2, WIPF1, IDUA, TBL2, MMP14, SDHD, FGA, VPS13B, MT-TQ, B3GALT6, SOS1, MT-CO3, ITGA2B, CD40LG, GBA1, OCRL, AGA, NFIX, CYBB, GNAQ, MT-TL1,
BAZ1B, MPL, ALMS1, ANTXR2, PIGA, ITGB2, MT-TW, MYD88, COL3A1, MMP2, FAM20A, MAN2B1, MT-TF, CYBA, MGAT2, TET2, INSR, CCBE1, HPS1, ELN, LBR, FERMT1, WNT5A, CLIP2, NCF2,
F2, TSC2, ABCC9, CTSC, TRAF6, F10, SDHB, MT-ND1, FAM20C, GTF2I, MT-ND5, PDGFRB, MT-TS2, NCF1, MT-TH, AKT1, FGB, SLC35C1, MT-ND6, RIN2, LYST, STAT3, ELANE, GLB1, SLC6A19,
MT-CO2, ADAMTS2, CD96, NOTCH2, TSC1, TMCO1, ITGB3, MT-TS1, NCF4, SAMD9, LIMK1, SDHC, RMRP, SLC17A5, EDAR, KLLN, GTF2IRD1, SCARB2, FAT4, MT-CO1, ROR2, SC5D, PTEN, JAK2, NOTCH3,
TNXB, EDARADD, DHCR24, UBB, GP1BA, FGFR2, SH3PXD2B, AP3B1, FGF3, FGG, WAS, MT-ND4, DHCR7

Set: abnormality of the gingiva
Any abnormality of the gingiva (also known as gums). (Human Phenotype Ontology, HP_0000168)
Link: http://compbio.charite.de/hpoweb/showterm?id=HP:0000168
